3-hydroxyanthranilate 3,4-dioxygenase activity
Xenopus tropicalis, Gene Ontology annotations

Catalysis of the reaction: 3-hydroxyanthranilate + O2 = cis,cis-2-amino-3-(3-oxoprop-1-enyl)but-2-enedioate + H+.

Identifier: GO:0000334
Parent terms: is a oxidoreductase activity, acting on single donors with incorporation of molecular oxygen, incorporation of two atoms of oxygen
Aspect: molecular function
Evidence codes: IBA biological aspect of ancestor; IEA electronic annotation; ISS sequence or structural similarity

Genes annotated directly (1):
- haao (3-hydroxyanthranilate 3,4-dioxygenase): enables, IEA; ISS; IBA
